Gene set: ginsenoside Re
Species: Homo sapiens
Database: Harmonizome dataset CTD Gene-Chemical Interactions
Description: A ginsenoside found in Panax ginseng that is dammarane which is substituted by hydroxy groups at the 3beta, 6alpha, 12beta and 20 pro-S positions, in which the hydroxy groups at positions 6 and 20 have been converted to the corresponding alpha-L-rhamnopyranosyl-(1->2)-beta-D-glucopyranoside and beta-D-glucopyranoside respectively, and in which a double bond has been introduced at the 24-25 position. (Chemical Entities of Biological Interest Ontology, CHEBI_77148)
Link: http://ctdbase.org/detail.go?type=chem&acc=C049864
Set type: chemical
Association: gene-chemical associations by manual literature curation
Measurement: association by literature curation

Genes (47):
- LRPPRC (leucine rich pentatricopeptide repeat containing)
- CHAT (choline O-acetyltransferase)
- NGFR (nerve growth factor receptor)
- STK11 (serine/threonine kinase 11)
- SLC2A4 (solute carrier family 2 member 4)
- IRS1 (insulin receptor substrate 1)
- IRAK4 (interleukin 1 receptor associated kinase 4)
- LPL (lipoprotein lipase)
- MAP2 (microtubule associated protein 2)
- TJP1 (tight junction protein 1)
- AKT1 (AKT serine/threonine kinase 1)
- ADIPOQ (adiponectin, C1Q and collagen domain containing)
- MPO (myeloperoxidase)
- IFNG (interferon gamma)
- NR3C1 (nuclear receptor subfamily 3 group C member 1)
- MAPK3 (mitogen-activated protein kinase 3)
- CLDN1 (claudin 1)
- HSPD1 (heat shock protein family D (Hsp60) member 1)
- BAX (BCL2 associated X, apoptosis regulator)
- RPS6KB1 (ribosomal protein S6 kinase B1)
- MAPK1 (mitogen-activated protein kinase 1)
- AR (androgen receptor)
- OCLN (occludin)
- BCL2 (BCL2 apoptosis regulator)
- IL1B (interleukin 1 beta)
- CASP3 (caspase 3)
- CHUK (component of inhibitor of nuclear factor kappa B kinase complex)
- TLR4 (toll like receptor 4)
- NOS2 (nitric oxide synthase 2)
- PTGS2 (prostaglandin-endoperoxide synthase 2)
- MYLK (myosin light chain kinase)
- IRGM (immunity related GTPase M)
- PRKCD (protein kinase C delta)
- PRKAA1 (protein kinase AMP-activated catalytic subunit alpha 1)
- NOS3 (nitric oxide synthase 3)
- PGR (progesterone receptor)
- SOD1 (superoxide dismutase 1)
- CRP (C-reactive protein)
- ESR1 (estrogen receptor 1)
- NFKBIA (NFKB inhibitor alpha)
- TBC1D4 (TBC1 domain family member 4)
- GSK3B (glycogen synthase kinase 3 beta)
- TNF (tumor necrosis factor)
- IKBKB (inhibitor of nuclear factor kappa B kinase subunit beta)
- IRAK1 (interleukin 1 receptor associated kinase 1)
- MYL9 (myosin light chain 9)
- CAT (catalase)
